Relations of Homo sapiens DNAJB4 in MSigDB transcription factor motif sets, through Pathway Commons

DNAJB4 has its expression controlled by AR; ATF3; E4F1; ESR1; FOXF2; FOXN1; FOXO4; GATA1; GFI1; HOXA4; LEF1; MSX1; NF1; SRF; VSX1; XBP1; YY1.